Organism: Gallus gallus
Source: Gene Ontology annotations
Aspect: biological process
Evidence codes: IBA biological aspect of ancestor; IDA direct assay; IEA electronic annotation

Genes annotated directly (2):
- ACACA (acetyl-CoA carboxylase alpha): involved in, IDA PMID:20816383
- ZNF335 (zinc finger protein 335): involved in, IBA; IEA

Genes annotated directly: involved in, IEA (21):
A0A8V0X885, CGGBP1, CTCF, GLMN, GPX1, KDM1B, KDM5A, KMT2A, KMT2E, MSL2, MTF2, OTUD5, PCYT2, PHF19, RNF168, RNF8, SIRT2, TDG, TET1, TET2, TET3

Genes annotated directly: involved in, IBA (7):
- EHMT1 (euchromatic histone lysine methyltransferase 1)
- HDAC11 (histone deacetylase 11)
- HDAC3 (histone deacetylase 3)
- HDAC4 (histone deacetylase 4)
- HDAC7 (histone deacetylase 7)
- KDM1A (lysine demethylase 1A)
- METTL23 (methyltransferase like 23)

Further genes annotated to more specific terms (123):
A0A8V0XAB0, A0A8V0YF45, A0A8V0YH91, A0A8V0YLZ9, A0A8V0YVZ5, A0A8V0YYC6, AICDA, ALKBH1, ALKBH4, APOBEC2, ARB2A, ARID5B, ASH2L, ATAD2, ATAD2B, ATF2, ATF7IP, ATRX, BAHD1, BAP1, BAZ2A, BAZ2B, BEND3, BMI1, BRD7,
CBX1, CBX3, CBX5, CHEK1, CREBZF, DCAF13, DDB1, DNMT1, DNMT3A, DOT1L, EED, EP300, EZH1, F1P5G5, FAM172BP, FKBP6, G2E3, GABRB3, GLYR1, H1-0, H2A2BL, H2AC39, H2AFB2, H2AFYMACROH2A1, H2AX,
H2AZ1, H2AZ2, HAT1, HDAC1, HDAC2, HDAC8, HDAC9, HNRNPU, JARID2, KAT7, KMT2D, KMT5A, LHX2, LMNA, LMNAL, LMNB1, LMNB2, MACROH2A2, MAEL, MBD2, MBD3, MORC1, MPHOSPH8, MTA1, N6AMT1,
NOC2L, NRDE2, OGG1, P02263, P35062, PCID2, PHF2, PIWIL1, PPHLN1, PPM1D, PRMT3, PRMT7, RB1, RBM14, RIF1, RSF1, SAMD7, SETDB1, SGF29, SIN3A, SIRT1, SMARCA1, SMARCA2, SMARCA4, SMARCA5,
SMARCAD1, SMARCB1, SMYD5, SPTY2D1, SUV39H2, SUZ12, TASOR, TASOR2, TDRD1, TDRD3, TDRD5, TDRD9, TFAP2C, TNRC18, TRIM28, TRIM37, UBR5, UHRF1, UHRF2, VPS72, WBP2, ZDBF2, ZNFX1

GO term: epigenetic regulation of gene expression
A process that modulates the frequency, rate or extent of gene expression through chromatin remodeling either by modifying higher order chromatin fiber structure, nucleosomal histones, or cytosine methylation of DNA. Once established, this regulation may be maintained over many cell divisions. It can also be heritable in the absence of the instigating signal.
Identifier: GO:0040029
Synonyms: regulation of gene expression, epigenetic
Parent terms: is a chromatin remodeling; is a regulation of gene expression
Child terms with annotated genes: epigenetic programming of gene expression (9); negative regulation of gene expression, epigenetic (100); positive regulation of gene expression, epigenetic (28)
